# GLMP (glycosylated lysosomal membrane protein)

Organism: Homo sapiens
Source: ChEA3 tissue library, pancreas
Content: genes co-expressed with the factor in samples of this tissue

Co-expressed genes (300):
TM7SF2, ORAI3, YIPF3, SHISA5, TARBP2, MYL6B, LYPLA2, BAD, TAX1BP3, QPRT, OTUB1, SLC39A1, FBXO2, SMUG1, GSTP1, PRDX2, HYAL2, MPG, TMEM115, CUL7, TMEM179B, LMAN2, MACROH2A2, G6PC3, ACP2,
SLC25A11, MCRS1, BAX, YIF1A, VEGFB, HEXA, DDB2, EFNA4, XKR8, RNF5, CTD-3074O7.11, JMJD7, SHISA4, ZDHHC16, AKR1A1, CHST14, DHRSX, PIGT, TMEM9, DEAF1, VPS72, RPS4XP13, CHRNB1, BSG, TMEM141,
B3GAT3, GCHFR, GLRXP3, PRDX5, CDK4, PTK7, HNRNPA1P67, POLR2E, JMJD4, CTNNBIP1, CUEDC2, MRPL28, MT1B, RP11-574M7.2, CD276, ARL2, RTL8C, ZNF408, VAT1, DMKN, DDA1, LRRC41, TIMM17B, CARHSP1, GAL3ST3,
B4GALT3, GALT, MLLT11, KRT8P5, MDK, TMEM150A, CTD-2545G14.7, CORO1B, ZFPL1, TMEM25, APRT, ROGDI, DVL2, NUDT22, SSNA1, DNAJC5G, TMEM98, FZD2, ARF5, NME4, APEH, CMTM3, DBNDD1, GRN, DYNLT4,
DDAH2, GLB1, SMO, SLC25A1, MLST8, GPR137, ART5, SELENOH, GGCX, NLRP2, HCFC1R1, SLC2A8, GRINA, TMEM200B, RPL37P6, PHF23, NUAK2, ECI1, GPX1P2, CPVL, SLC35B2, HSPA9P1, CSPG4P5, CLDN7, QSOX1,
AKR7A2, TMED1, BCKDK, PPP4C, SDSL, TMEM256-PLSCR3, JMJD8, TSPAN6, GPR143, TAF6L, PPOX, NDUFS8, SPHK2, ACADS, PIK3R2, WDR18, TRPC4AP, SLC35H1, ODAD2, RPSAP44, FIBP, HABP2, TMEM200C, RPS3P7, PGP,
GS1-309P15.4, SHBG, MED22, MRPL43, B4GAT1, PEX16, AIP, NR2F6, PPP1R14B, TENT5B, MFAP2, HPN, RP11-429P3.2, CTD-2033A16.2, CKAP4, LARGE2, PIH1D1, CDIPT, NHLRC3, GFER, LLGL1, CPNE1, NDST1, C8orf58, CHID1,
LL0XNC01-221F2.2, CNPY2, ERI3, NAGLU, TRPT1, UBTD1, KCNS1, NUBP2, ADPRS, KRT18P19, DNMT3A, URM1, COX6A1P2, AD000091.3, PSKH1, ZNF114, PLEKHB1, KLHDC8B, RPL29P30, NAT14, P2RX4, SERPINH1, TMEM121, GPRC5C, ARID3A,
SPATC1L, RP11-492M23.2, ZNRD2, SUFU, KRT8P13, CTC-338M12.13, KRT18P40, C1orf122, TECR, TMEM132A, NT5DC2, PON2, LIPT2, SPAG7, COX8A, MARCKSL1, GPAA1, RBP1, NPC2, NINJ1, MYG1, MESD, SPSB2, THAP8, TEX264,
MIMS3P, RAMP1, SCAP, MAGED4B, ZNHIT2, NR0B2, SLC33A2, TUBB8B, TMED9, DNASE2, SAC3D1, UNC45A, VGLL2, CCS, TSPAN4, SRSF9, C16orf86, CLDN6, PAOX, TLE1P1, RP11-85G20.2, PGLS, SCYL1, ZNF738, EEF1GP5,
ST13P13, KLHDC3, DDRGK1, KCTD17, ACAA1, CHMP1A, SSC4D, NARF, TWF2, KISS1, BAG6, CSTPP1, DPYSL4, ZNRF1, AMBP, FOXRED1, EXOC7, RPS26P54, CASP6, RPS12P23, FAM241B, RP1-140J1.4, RNF123, CTD-2158P22.4, SH3BP5L,
HACL2, STX5, MRPS34, KRT8P22, PMM1, METTL26, TMEM223, MAN1B1, UBE2I, UQCRC1, VAC14, VTN, EIF4EBP1, DHRS13, SLC35A2, MIEF2, AC009961.2, MMP15, PTGES2, DNAL4, GPX7, NECTIN2, SLX1B, IP6K2, RP11-302I18.1
